Organism: Homo sapiens
Source: Harmonizome
Proteins participating in complexes by manual literature curation

CCNA2, CDK2 (CDK2-CCNA2 complex)
BRAF, CNKSR1 (BRAF-CNK1 complex, not RAS stimulated)
CCNB1, CDK1, RALBP1 (RalBP1-CDC2-CCNB1 complex)
RAD21, SMC1A, SMC3, STAG2 (Mitotic 14S cohesin 2 complex)
CHUK, IKBKB, IKBKG (I-kappa-B kinase (IKK) complex)
CCAR2, CDC37, HSP90AA1, HSP90AB1, IKBKB (IKBKB-CDC37-KIAA1967-HSP90AB1-HSP90AA1 complex)
SPTLC1, SPTLC2, SPTLC3 (Serine-palmitoyltransferase (SPT) complex)
NCAPD2, NCAPG, NCAPH, SMC2, SMC4 (13S condensin complex; A multisubunit protein complex that plays a central role in chromosome condensation. (Gene Ontology, GO_0000796))
MSH2, MSH6 (MutS-alpha complex; A heterodimer involved in the recognition and repair of base-base and small insertion/deletion mismatches. In human the complex consists of two subunits, MSH2 and MSH6. (Gene Ontology, GO_0032301))
CLP1, TSEN2, TSEN54 (RNA endonuclease (SEN2deltaEx8, SEN54, CLP1))
CDK2, E2F4, RBL1, TFDP1 (S-phase-specific E2F-p107 complex)
HNRNPA2B1, PDCD6, PTGES3 (p23 protein complex)
GTF3C1, GTF3C2, GTF3C3, GTF3C4, GTF3C5 (TFIIIC containing complex TFIIIC2)
CASC3, EIF4A3, MAGOH, RBM8A (Exon junction complex, EIF4A3-MLN51-MAGOH-Y14 (RNA-protein complex))
POU2AF1, POU2F1 (OCT1-OBF1-DNA complex)
SUPT4H1, SUPT5H (DSIF complex (DRB sensitivity-inducing factor complex))
DLL3, NOTCH2 (Notch2(N-TM)-Notch2(N-EC)-Delta complex)
APP (Amyloid beta protein oligomer)
APC, CTNNB1, SCRIB (Scrib-APC-beta-catenin complex; A protein complex that contains the Scribble protein (a cell polarity determinant), the tumor suppressor protein adenomatous polyposis coli (APC), and beta-catenin; may be involved in the control of cell proliferation. (Gene Ontology, GO_0034750))
ORC2, ORC3, ORC4 (ORC 2-4 complex (origin recognition 2-4 complex))
BEX2, LDB1, LMO2, NHLH2 (E-box sequence-binding complex)
MT-ND1, NDUFA9, NDUFS2, NDUFS3 (Respiratory chain complex I (intermediate IV/310kD), mitochondrial)
LAT, LCK, LCP2, PLCG1 (LCK-SLP76-PLC-gamma-1-LAT complex, pervanadate-activated)
FOXO3, SIRT1 (FOXO3-SIRT1 complex, oxidative stress stimulated)
CDH5, PARD3 (PAR-6-PAR-3-VE-cadherin complex, endothelial)
MAML1, NOTCH1, RBPJ (Notch1-fraction 30 complex)
FYN, LCK, LYN, MS4A1 (CD20-LCK-LYN-FYN-p75/80 complex, (Raji human B cell line))
NOTCH1, RBPJ, YY1 (YY1-Notch1-RBP-Jkappa complex)
EGFR, GRB2, SOS1 (Egfr-Grb2-mSos1 complex, EGF stimulated; A protein complex that contains the epidermal growth factor receptor (EGFR), Grb2 and the guanine nucleotide exchange factor Sos (or an ortholog thereof, such as mSos1), and is involved in linking EGFR activation to the p21-Ras pathway. (Gene Ontology, GO_0070620))
MLH1, MSH2, MSH6, PCNA, PMS2 (PCNA-MutS-alpha-MutL-alpha-DNA complex)

Collection: CORUM Protein Complexes
